Organism: Homo sapiens
Source: miEAA, NPInter mature

microRNAs (54):
hsa-miR-493-3p hsa-miR-1266-5p hsa-miR-556-3p hsa-miR-33a-3p hsa-miR-374b-3p hsa-miR-103a-2-5p hsa-miR-548x-3p hsa-miR-675-3p hsa-miR-29a-3p hsa-miR-4307 hsa-miR-302b-3p hsa-miR-1279 hsa-miR-3140-3p hsa-miR-1322 hsa-miR-1257 hsa-miR-4276 hsa-miR-942-5p hsa-miR-589-3p hsa-miR-297 hsa-miR-9-3p hsa-miR-31-3p hsa-miR-3163 hsa-miR-4315 hsa-miR-889-3p hsa-miR-194-3p
hsa-miR-340-3p hsa-miR-410-3p hsa-miR-411-3p hsa-miR-30d-3p hsa-miR-568 hsa-miR-299-3p hsa-miR-548u hsa-miR-30c-1-3p hsa-miR-140-3p hsa-miR-30e-3p hsa-miR-107 hsa-miR-369-3p hsa-miR-2054 hsa-miR-30b-3p hsa-miR-409-3p hsa-miR-374a-3p hsa-miR-30c-2-3p hsa-miR-30a-3p hsa-miR-518c-3p hsa-miR-432-3p hsa-miR-655-3p hsa-miR-626 hsa-miR-190a-5p hsa-miR-380-3p hsa-miR-1272
hsa-miR-302d-3p hsa-miR-3171 hsa-miR-379-3p hsa-miR-567

microRNA set: SKIV2L2
